hand, foot and mouth disease
Drosophila melanogaster, Alliance of Genome Resources disease annotations

A viral infectious disease that results in infection located in skin, has material basis in Enterovirus A (Enterovirus alphacoxsackie), which are transmitted by contaminated fomites, and transmitted by contact with nose and throat secretions, saliva, blister fluid and stool of infected persons. The infection has symptom fever, has symptom poor appetite, has symptom malaise, has symptom sore throat, has symptom painful sores in the mouth, and has symptom skin rash on the palms of the hands and soles of the feet.

Identifier: DOID:10881
Synonyms: Hand, Foot, Mouth Disease; HFMD; vesicular stomatitis and exanthem
Parent terms: is a Coxsackievirus Infections; is a viral infectious disease
Evidence codes: IEA electronic annotation

Associated genes (9):
- CG31928 (uncharacterized protein): implicated via orthology, IEA based on REN (Hsa)
- Act79B (Actin 79B): marker via orthology, IEA based on ACTB (Hsa)
- Act88F (Actin 88F): marker via orthology, IEA based on ACTB (Hsa)
- Act87E (Actin 87E): marker via orthology, IEA based on ACTB (Hsa)
- Act5C (Actin 5C): marker via orthology, IEA based on ACTB (Hsa)
- Act42A (Actin 42A): marker via orthology, IEA based on ACTB (Hsa)
- Act57B (Actin 57B): marker via orthology, IEA based on ACTB (Hsa)
- CG31661 (uncharacterized protein): implicated via orthology, IEA based on REN (Hsa)
- CG31926 (uncharacterized protein): implicated via orthology, IEA based on REN (Hsa)
